Organism: Drosophila melanogaster
Source: FlyEnrichr library GO Biological Process GeneRIF
Set type: genes linked to the term through PubMed papers that mention both

Genes (16):
Rab5 Adgf-A Hsp83 Atg16 PIP4K robo1 Fer2 foxo ninaE Lkb1 MCU sli DCP1 crb Hsc70-4 sdt

Set: regulation of endocytosis (GO:0030100)
